Relations of Homo sapiens TP53BP2 in curated interaction databases, through Pathway Commons

TP53BP2 interacts with ACTB (BioGRID) [PMID 34079125]; ADAMTS12 (BioGRID) [PMID 32296183]; AFDN (BioGRID) [PMID 34079125]; AMOT (IntAct/DIP/BioGRID) [PMID 24255178, 25751139, 34079125]; AMOTL1 (DIP) [PMID 25751139]; AMOTL2 (IntAct/DIP/BioGRID) [PMID 24255178, 25751139]; ANXA1 (IntAct/BioGRID) [PMID 24366813]; APC2 (IntAct/BioGRID) [PMID 10646860]; APP (IntAct/HPRD) [PMID 11278849]; APPL1 (BioGRID) [PMID 32296183]; ARHGEF6 (BioGRID) [PMID 32296183]; ATF2 (BIND) [PMID 15546613]; ATG5 (BioGRID) [PMID 22847423]; ATPAF2 (IntAct/BioGRID) [PMID 25416956]; ATXN7 (IntAct/BioGRID/HPRD) [PMID 16713569]; AXIN1 (BioGRID) [PMID 26871637]; BAG2 (BioGRID) [PMID 33961781]; BAG3 (BioGRID) [PMID 32296183]; BAIAP2 (IntAct/BioGRID) [PMID 25416956, 32296183]; BCAS2 (BioGRID) [PMID 32296183]; BCL2 (IntAct/DIP/BioGRID/HPRD) [PMID 8668206, 18719108]; BCL2L1 (IntAct/DIP/BioGRID) [PMID 18719108, 21900206]; BCL2L2 (IntAct/DIP) [PMID 18448430, 18719108]; BCL2L2-PABPN1 (IntAct/DIP) [PMID 18448430, 18719108]; BECN1 (IntAct/BioGRID) [PMID 20562859].
TP53BP2 interacts with CCDC13 (BioGRID) [PMID 32296183]; CCDC57 (BioGRID) [PMID 32296183]; CCDC85A (BioGRID) [PMID 32296183, 33961781]; CCDC85B (IntAct/BioGRID) [PMID 24366813]; CCDC85C (IntAct/DIP/BioGRID) [PMID 24366813, 25751139]; CCDC92 (IntAct/BioGRID) [PMID 25416956, 31515488]; CCNF (BioGRID) [PMID 36114006]; CDC42 (IntAct) [PMID 26496610]; CDC5L (BioGRID) [PMID 32296183]; CDH1 (IntAct/DIP/BioGRID) [PMID 25344754, 25468996]; CENPJ (IntAct/BioGRID) [PMID 26638075]; CEP104 (IntAct/BioGRID) [PMID 26638075]; CEP120 (IntAct/BioGRID) [PMID 26638075]; CEP128 (IntAct/BioGRID) [PMID 26638075]; CEP135 (IntAct/BioGRID) [PMID 26638075]; CEP152 (IntAct/BioGRID) [PMID 26638075]; CEP162 (IntAct/BioGRID) [PMID 26638075]; CEP44 (IntAct/BioGRID) [PMID 26638075]; CEP55 (BioGRID) [PMID 32296183]; CEP89 (IntAct/BioGRID) [PMID 26638075]; CEP95 (BioGRID) [PMID 32296183]; CEP97 (IntAct/BioGRID) [PMID 26638075]; CFTR (IntAct) [PMID 36012204]; CGN (BioGRID) [PMID 32296183]; CNTRL (IntAct/BioGRID) [PMID 26638075].
TP53BP2 interacts with CNTROB (IntAct/BioGRID) [PMID 26638075]; CPVL (IntAct/BioGRID) [PMID 24366813]; CREBBP (BioGRID) [PMID 32238831]; CRK (IntAct/BioGRID) [PMID 17474147, 26871637]; CSNK2B (IntAct/BioGRID) [PMID 21900206]; CTNNA1 (BioGRID) [PMID 34079125]; CTNNB1 (IntAct/DIP/BioGRID) [PMID 25344754, 34079125]; CWF19L2 (IntAct/BioGRID) [PMID 25416956]; DCUN1D1 (IntAct/BioGRID) [PMID 25416956]; DDX6 (BioGRID) [PMID 32296183]; DIRAS1 (BioGRID) [PMID 32296183]; DYNLT1 (BioGRID) [PMID 26638075]; E2F1 (BIND) [PMID 11799066, 11799067, 15706352, 15731768]; E2F2 (BIND) [PMID 15706352]; E2F3 (BIND) [PMID 15706352]; E2F4 (BIND) [PMID 11799066, 11799067, 15525513, 15706352, 15782160, 15861133]; EEF1A1 (IntAct/BioGRID/HPRD) [PMID 16169070]; EFHC1 (BioGRID) [PMID 32296183]; EGR2 (BIND) [PMID 11909874]; EGR3 (BIND) [PMID 11909874]; ELOA (BioGRID) [PMID 32296183]; EMILIN1 (BioGRID) [PMID 33961781]; ENTR1 (BioGRID) [PMID 29395067]; EP300 (IntAct/BioGRID) [PMID 21513714]; EPS15L1 (BioGRID) [PMID 33961781].
TP53BP2 interacts with FAM168A (BioGRID) [PMID 33961781]; FBF1 (IntAct/BioGRID) [PMID 26638075]; FGFR1 (IntAct/BioGRID) [PMID 35384245]; FOXM1 (BIND) [PMID 15654331]; FRMD6 (IntAct/BioGRID) [PMID 26186194, 28514442, 33961781]; GCC1 (BioGRID) [PMID 32296183]; GEM (BioGRID) [PMID 32296183]; GFAP (BioGRID) [PMID 32296183]; GLI1 (BioGRID) [PMID 30389910]; GOLGA1 (BioGRID) [PMID 32296183]; GPS2 (BioGRID) [PMID 32296183]; GRB2 (IntAct/BioGRID) [PMID 25416956]; GRP (IntAct) [PMID 17965023]; GSK3A (BioGRID) [PMID 36779422]; GSK3B (BioGRID) [PMID 36779422]; H1-2 (IntAct/BioGRID) [PMID 30021884]; H2BC10 (IntAct/BioGRID) [PMID 25416956]; H2BC4 (IntAct/BioGRID) [PMID 25416956]; H2BC6 (IntAct/BioGRID) [PMID 25416956]; H2BC7 (IntAct/BioGRID) [PMID 25416956]; H2BC8 (IntAct/BioGRID) [PMID 25416956]; H2BC9 (BioGRID) [PMID 32296183]; HAP1 (BioGRID) [PMID 33961781]; HDAC1 (BioGRID) [PMID 34709266]; HHEX (BioGRID) [PMID 32296183].
TP53BP2 interacts with HIF1AN (BioGRID) [PMID 23606740]; HNRNPUL1 (IntAct/BioGRID) [PMID 25416956]; HOMER1 (IntAct/BioGRID) [PMID 26186194, 28514442, 33961781]; HSF2BP (BioGRID) [PMID 32296183]; HSPA2 (BioGRID) [PMID 33961781]; HSPA4 (IntAct/BioGRID) [PMID 24366813]; HSPH1 (IntAct/BioGRID) [PMID 24366813]; INSR (IntAct) [PMID 17965023]; INSYN2A (BioGRID) [PMID 32296183]; IQUB (BioGRID) [PMID 32296183]; IRS4 (IntAct) [PMID 17965023]; ITCH (IntAct/BioGRID) [PMID 25436413, 28400336]; JARID2 (BIND) [PMID 15542826]; JUN (BIND) [PMID 15546613]; KDM1A (BioGRID) [PMID 32296183, 34709266]; KDM5A (BIND) [PMID 15949438]; KIF5A (IntAct/BioGRID/HPRD) [PMID 16169070]; KRT19 (BioGRID) [PMID 34079125]; LATS1 (DIP/BioGRID) [PMID 25751139, 34079125]; LATS2 (DIP/BioGRID) [PMID 24255178, 25751139]; LHX4 (BioGRID) [PMID 26871637]; LMNB1 (BioGRID) [PMID 32296183]; LMNB2 (BioGRID) [PMID 32296183]; LMO4 (IntAct/BioGRID) [PMID 25416956]; LURAP1 (BioGRID) [PMID 33961781].
TP53BP2 interacts with MAGI1 (HPRD) [PMID 9169421]; MAPK8IP2 (IntAct/BioGRID) [PMID 21900206]; MBD1 (BIND) [PMID 14633992]; MECP2 (BIND) [PMID 14633992]; MED4 (IntAct/BioGRID) [PMID 25281560]; MED6 (BIND) [PMID 15808511]; MIB1 (BioGRID) [PMID 31462741]; MOS (BioGRID) [PMID 32296183]; MPDZ (BioGRID) [PMID 33961781]; MRPL20 (IntAct/BioGRID/HPRD) [PMID 16169070]; MTMR14 (IntAct/BioGRID) [PMID 25416956, 25910212]; MTURN (BioGRID) [PMID 32296183]; MYC (BioGRID) [PMID 29467282]; NAA40 (BioGRID) [PMID 33916271]; NAE1 (BIND/BioGRID/HPRD) [PMID 12694406]; NDC80 (IntAct/BioGRID) [PMID 25416956, 32296183, 34079125]; NEDD4 (BioGRID) [PMID 31636332, 32296183]; NFKB1 (BioGRID) [PMID 18448430]; NHSL2 (BioGRID) [PMID 32296183]; NIN (IntAct/BioGRID) [PMID 26638075, 28718761]; NINL (IntAct/BioGRID) [PMID 26638075, 28718761]; NUP153 (IntAct) [PMID 24855949]; NUTF2 (IntAct) [PMID 24855949]; NUTM1 (IntAct/BioGRID) [PMID 25416956]; NXF1 (IntAct/BioGRID) [PMID 22658674, 25416956].
TP53BP2 interacts with OCLN (BioGRID) [PMID 34079125]; ODF2 (IntAct/BioGRID) [PMID 26638075]; OFD1 (IntAct/BioGRID) [PMID 26638075]; OTUB2 (IntAct/BioGRID) [PMID 25416956, 32296183]; P4HA3 (IntAct/BioGRID) [PMID 28514442, 33961781]; PALS1 (IntAct) [PMID 28514442]; PARD3 (IntAct/DIP/BioGRID) [PMID 23606740, 24366813, 25344754, 28400336, 34079125]; PARD6A (IntAct/BioGRID) [PMID 26496610]; PARD6B (IntAct/BioGRID) [PMID 26496610]; PARP1 (BIND) [PMID 15808511]; PCM1 (IntAct/BioGRID) [PMID 26638075, 34079125]; PHF1 (BioGRID) [PMID 32296183]; PHF21A (BioGRID) [PMID 34709266]; PIBF1 (BioGRID) [PMID 32296183]; PKHD1 (BioGRID) [PMID 23606740, 24366813, 28400336, 34079125]; PLEC (IntAct/BioGRID) [PMID 30021884]; PLEKHA4 (BioGRID) [PMID 31091453]; PLEKHF2 (BioGRID) [PMID 32296183]; PLEKHN1 (IntAct/BioGRID) [PMID 25416956, 32296183]; PLK1 (IntAct/BioGRID) [PMID 21900206]; POLR2A (BIND) [PMID 15899964]; POLR2L (IntAct/BioGRID) [PMID 25416956]; PPHLN1 (IntAct/BioGRID) [PMID 21900206]; PPP1CA (BIND/IntAct/DIP/BioGRID/HPRD) [PMID 15231748, 21189257, 21998301, 22321011, 23088536, 24366813 and 8 more]; PPP1CB (IntAct/BioGRID) [PMID 24366813, 25416956, 27880917, 28330616, 32296183].
TP53BP2 interacts with PPP1CC (IntAct/BioGRID/HPRD) [PMID 8549741, 18448430, 21382349, 21988832, 21998301, 23080069 and 8 more]; PPP1R2 (IntAct/BioGRID) [PMID 24366813]; PPP1R3A (BioGRID) [PMID 24366813]; PPP1R7 (IntAct/BioGRID) [PMID 27173435]; PRAM1 (BioGRID) [PMID 32296183]; PRKAA1 (DIP) [PMID 25751139]; PRKAB2 (BioGRID) [PMID 24722188]; PRKAG1 (DIP) [PMID 25751139]; PRKCI (BioGRID) [PMID 30389910]; PRPF19 (IntAct/BioGRID) [PMID 28514442, 33961781]; PRPF31 (IntAct/BioGRID) [PMID 25416956, 32296183]; PRPH (BioGRID) [PMID 34079125]; PTN (IntAct/BioGRID/HPRD) [PMID 16169070]; PTPN14 (DIP) [PMID 25751139]; RALBP1 (BioGRID) [PMID 32296183]; RAN (IntAct) [PMID 24855949]; RASAL3 (BioGRID) [PMID 32296183]; RASSF10 (IntAct/BioGRID) [PMID 24366813, 32296183]; RASSF7 (IntAct/BioGRID) [PMID 24366813, 26186194, 28514442, 33961781]; RASSF8 (IntAct/BioGRID) [PMID 24366813, 26186194, 26496610, 28514442, 32296183, 33961781]; RASSF9 (IntAct/BioGRID) [PMID 24366813]; RB1 (BIND) [PMID 15949438]; RBL2 (BIND) [PMID 15525513, 15861133]; RCOR1 (BioGRID) [PMID 34709266]; RELA (IntAct/BioGRID/HPRD) [PMID 10498867, 18448430].
TP53BP2 interacts with RET (BioGRID) [PMID 26638075, 34079125]; RGMA (BioGRID) [PMID 32296183]; RHOBTB1 (BIND) [PMID 15949438]; RIGI (BioGRID) [PMID 32513696]; RIN3 (IntAct) [PMID 31413325]; RNF43 (BioGRID) [PMID 34702444]; RPGRIP1 (IntAct/BioGRID) [PMID 26638075]; RPGRIP1L (IntAct/BioGRID) [PMID 26638075]; RPS6 (BioGRID) [PMID 33961781]; RXRB (BioGRID) [PMID 26871637]; SCLT1 (IntAct/BioGRID) [PMID 26638075]; SCNM1 (BioGRID) [PMID 32296183]; SETD5 (BioGRID) [PMID 32296183]; SFN (IntAct/BioGRID) [PMID 36931259]; SGF29 (IntAct/BioGRID) [PMID 26186194, 28514442, 33961781]; SH3KBP1 (BioGRID) [PMID 32296183]; SH3RF1 (BioGRID) [PMID 32296183]; SHTN1 (BioGRID) [PMID 32296183]; SIAH1 (IntAct/BioGRID) [PMID 21988832, 25416956]; SIAH2 (BioGRID) [PMID 23644657]; SMARCA4 (BIND) [PMID 15780937]; SQSTM1 (BioGRID) [PMID 34079125]; SRGAP3 (IntAct/BioGRID) [PMID 26186194, 28514442, 33961781]; SSX2IP (IntAct/BioGRID) [PMID 25416956, 26638075]; STAM2 (BioGRID) [PMID 26344197].
TP53BP2 interacts with STX4 (BioGRID) [PMID 34079125]; SUMO2 (HPRD) [PMID 16620772]; SUMO3 (HPRD) [PMID 16620772]; SYNE3 (BioGRID) [PMID 34079125]; TAF1 (BIND) [PMID 15899964, 15988478]; TANK (IntAct/BioGRID) [PMID 25416956]; TBC1D22B (IntAct/BioGRID) [PMID 25416956, 29892012, 30886144]; TCL1A (IntAct/BioGRID) [PMID 25416956]; TCTE1 (IntAct) [PMID 26638075]; TEAD1 (DIP) [PMID 25751139]; TEAD2 (DIP) [PMID 25751139]; TEAD3 (DIP) [PMID 25751139]; THRA (BIND) [PMID 15808511]; TJP1 (BioGRID) [PMID 34079125]; TJP2 (BioGRID) [PMID 34079125]; TP53 (BIND/IntAct/DIP/BioGRID/HPRD) [PMID 8016121, 8668206, 8875926, 14985081, 18275817, 19246451 and 5 more]; TP63 (IntAct/DIP) [PMID 18275817]; TP73 (IntAct/DIP) [PMID 18275817]; TRAF4 (IntAct/BioGRID) [PMID 25416956]; TROAP (BioGRID) [PMID 32296183]; TSGA10 (BioGRID) [PMID 32296183]; TXLNA (IntAct/BioGRID) [PMID 25416956, 32296183]; TYK2 (BioGRID) [PMID 32296183]; UBASH3A (IntAct/BioGRID) [PMID 25416956, 32296183]; UBASH3B (BioGRID) [PMID 32296183].
TP53BP2 interacts with UBE3A (IntAct/BioGRID) [PMID 29426014]; UBTD1 (BioGRID) [PMID 32296183]; UNC119 (IntAct/BioGRID/HPRD) [PMID 16169070]; USP4 (IntAct/BioGRID/HPRD) [PMID 16169070]; UTP14A (IntAct/BioGRID/HPRD) [PMID 16169070]; VASP (BioGRID) [PMID 34079125]; VIRMA (BioGRID) [PMID 29507755]; WBP2 (DIP) [PMID 25751139]; WHAMMP3 (BioGRID) [PMID 33961781]; WWP1 (HPRD) [PMID 9169421]; WWP2 (BioGRID/HPRD) [PMID 9169421, 31048545, 33961781]; WWTR1 (BioGRID) [PMID 21189257]; YAP1 (IntAct/DIP/BioGRID) [PMID 10358088, 11278422, 24255178, 24366813, 25436413, 25751139 and 5 more]; YES1 (HPRD) [PMID 11278422]; YOD1 (BioGRID) [PMID 32296183]; YWHAB (IntAct/BioGRID) [PMID 24255178, 35271311, 36931259]; YWHAE (IntAct/DIP/BioGRID) [PMID 17979178, 25751139, 35271311, 36931259]; YWHAG (IntAct/BioGRID/HPRD) [PMID 15324660, 28514442, 33961781, 35271311, 36931259]; YWHAH (IntAct/DIP/BioGRID) [PMID 17979178, 25751139, 26496610, 28514442, 33961781, 36931259]; YWHAQ (IntAct/BioGRID) [PMID 15161933, 36931259]; YWHAZ (IntAct/BioGRID) [PMID 15161933, 26496610, 28514442, 36931259]; ZBTB33 (BIND) [PMID 15543138]; ZBTB4 (BioGRID) [PMID 32296183]; ZFP91 (BioGRID) [PMID 32296183]; ZGPAT (IntAct/BioGRID) [PMID 25416956, 26871637, 32296183].
TP53BP2 interacts with ZNF26 (IntAct/BioGRID) [PMID 25416956]; ZNF438 (BioGRID) [PMID 32296183]; ZNF552 (BioGRID) [PMID 32296183]; ZNF575 (BioGRID) [PMID 32296183]; ZYX (BioGRID) [PMID 34079125].